SLC13A3 (Homo sapiens): relations recorded in curated interaction databases

SLC13A3 interacts with ARL13B (IntAct/BioGRID) [PMID 32296183]; CISD2 (IntAct/BioGRID) [PMID 32296183]; CREB3L1 (IntAct/BioGRID) [PMID 32296183]; CYB5R3 (IntAct/BioGRID) [PMID 32296183]; ERGIC3 (IntAct/BioGRID) [PMID 32296183]; FAM209A (IntAct/BioGRID) [PMID 32296183]; GPX8 (IntAct/BioGRID) [PMID 32296183]; LEUTX (IntAct/BioGRID) [PMID 32296183]; LMNA (BioGRID) [PMID 24623722]; RMDN3 (IntAct/BioGRID) [PMID 32296183]; TSC2 (IntAct/BioGRID) [PMID 21653829].